regulation of mitotic nuclear division (GO:0007088)
Drosophila melanogaster, FlyEnrichr library GO Biological Process GeneRIF

Set type: genes linked to the term through PubMed papers that mention both

Genes (9):
san, cg, Cdk1, p115, hb, so, eya, Fancm, vtd
